# Deafness

Organism: Homo sapiens
Source: Harmonizome dataset HuGE Navigator Gene-Phenotype Associations
Set type: phenotype
Association: gene-phenotype associations by automated GWAS curation
Measurement: genetic association by text-mining

A decreased magnitude of the sensory perception of sound. (Human Phenotype Ontology, HP_0000365)

Genes (33):
- NDRG1 (N-myc downstream regulated 1)
- LRTOMT (leucine rich transmembrane and O-methyltransferase domain containing)
- TMIE (transmembrane inner ear)
- MYO7A (myosin VIIA)
- ALMS1 (ALMS1 centrosome and basal body associated protein)
- GJB3 (gap junction protein beta 3)
- GJB1 (gap junction protein beta 1)
- TMC1 (transmembrane channel like 1)
- GJB6 (gap junction protein beta 6)
- CLDN14 (claudin 14)
- FOXI1 (forkhead box I1)
- PRX (periaxin)
- PRPH (peripherin)
- OTOF (otoferlin)
- SLC26A4 (solute carrier family 26 member 4)
- TYMP (thymidine phosphorylase)
- MT-TL1 (mitochondrially encoded tRNA leucine 1 (UUA/G))
- ERBB4 (erb-b2 receptor tyrosine kinase 4)
- KCNJ10 (potassium inwardly rectifying channel subfamily J member 10)
- MYH9 (myosin heavy chain 9)
- GJB2 (gap junction protein beta 2)
- PDS5A (PDS5 cohesin associated factor A)
- MTMR2 (myotubularin related protein 2)
- TJP2 (tight junction protein 2)
- MT-TS1 (mitochondrially encoded tRNA serine 1 (UCN))
- MTRNR2L1 (MT-RNR2 like 1 (pseudogene))
- KCNQ4 (potassium voltage-gated channel subfamily Q member 4)
- EGR2 (early growth response 2)
- TMPRSS3 (transmembrane serine protease 3)
- KIF1B (kinesin family member 1B)
- MPZ (myelin protein zero)
- GJE1 (gap junction protein epsilon 1)
- PMP22 (peripheral myelin protein 22)
